# negative regulation of ribosome biogenesis (GO:0090071)

Organism: Homo sapiens
Source: miEAA, GO Annotations indirect mature

microRNAs (3):
hsa-miR-124-3p, hsa-miR-16-5p, hsa-miR-24-3p
